Organism: Homo sapiens
Source: Enrichr library Rare Diseases GeneRIF ARCHS4 Predictions
Set type: genes associated with a disease
Resource: https://www.ncbi.nlm.nih.gov/gene/about-generif

Genes (200):
ABCC1, ACTR2, ACTR3, ADAR, ADIPOR2, AFF4, AGFG1, AKT1, ANKRD52, AP2B1, APH1A, ARCN1, ARF3, ARFGEF2, ARHGAP35, ARHGEF11, ARHGEF2, ATP11B, ATP13A3, ATXN1L, ATXN2L, ATXN7L3, B4GALT5, BAG6, BLTP2,
CANX, CARM1, CCAR2, CDC42BPB, CDC50A, CENPB, CHD4, CHMP4B, CLTC, CMTR1, CNOT1, CPSF7, CSDE1, DCAF15, DDX42, DENND5A, DHX38, DIAPH1, DLST, DNAJC5, DYNC1H1, EEF2, EHD1, EIF3B, EIF4B,
EIF4G1, ELF4, ESYT2, ETF1, FAM120A, FAM168B, FLII, FLNA, FUBP3, GANAB, GATAD2A, GCN1, GLYR1, GNA13, GNB1, GPR107, HDGF, HDLBP, HIRA, HK1, HNRNPL, HNRNPU, HNRNPUL1, HNRNPUL2, HTT,
HUWE1, IGF2R, ILRUN, INCENP, IPO7, IRAK1, ISY1-RAB43, JOSD1, KDM2A, KDM3B, KDM5C, KHSRP, KPNB1, LAMP1, LASP1, LMNB1, LMNB2, LRRC59, MAFG, MAPKAP1, MAPKAPK2, MBD2, MCL1, MED13, MED13L,
MTA2, MTPN, MYH9, MYO9B, NACC1, NFE2L1, NFKB2, NOP9, NUFIP2, NUP153, NUP205, OGFRL1, OXSR1, PABPC4, PANK3, PATL1, PBX2, PI4K2B, PICALM, PIP5K1A, PKM, PLEKHM2, POLR2A, PPP1R18, PPP1R9B,
PPP3R1, PPP6R1, PPTC7, PRPF19, PRPF8, PRRC2A, PURB, RAB35, RAD23B, RAPGEF1, RCOR1, RNF169, SBF1, SEC16A, SEC61A1, SENP3, SEPTIN9, SF1, SH3BP5L, SLC6A6, SMCR8, SMG5, SP1, SRXN1, STK24,
STK40, STRN, STRN4, SUPT6H, SZRD1, TAF15, TAOK2, TASOR2, TATDN2, TCF20, TFE3, TLN1, TM9SF3, TMEM63B, TNIP1, TPD52L2, TPM4, TRAPPC10, TRIM25, TRIP12, TRRAP, U2AF2, UBE2E1, UBE2Z, UBE3C,
UBN1, UBP1, UBQLN1, UBR4, UBTF, UHMK1, UPF1, USP12, USP19, USP24, USP32, VASP, WDR1, WDR26, WDR82, XPOT, YBX1, YKT6, YWHAG, ZDHHC20, ZDHHC5, ZDHHC7, ZFP91, ZNF592, ZNF664

Set: Noonan syndrome KRAS
